Organism: Homo sapiens
Source: GenCC gene-disease validity submissions

Genes (1):
- LMBRD1 (LMBR1 domain containing 1): strong (autosomal recessive, Ambry Genetics); definitive (autosomal recessive, ClinGen) PMID:19136951 PMID:20127417; strong (autosomal recessive, Labcorp Genetics (formerly Invitae)) PMID:19136951 PMID:21303734; supportive (autosomal recessive, Orphanet) PMID:20301503; 2 more

Disease: methylmalonic aciduria and homocystinuria type cblF
Identifier: MONDO:0010183
